Therapeutic Target Database, literature-reported target

Drugs by highest clinical status
Investigative: Narciclasine (inhibitor)

Function: This protein promotes the GTP-dependent binding of aminoacyl-tRNA to the A-site of ribosomes during protein biosynthesis.
Synonyms: eEF1A; Eukaryotic elongation factor 1 A; Elongation factor 1-alpha; Elongation factor; EF-1-alpha
Gene: EEF1A1; EEF1A2
Target: Elongation factor 1A (EF1A)
